Organism: Homo sapiens
Source: Harmonizome dataset DGIdb Drug Targets 2026
Set type: drug
Association: protein-drug associations by data aggregation and curation
Measurement: association by data aggregation

Genes (11):
- THPO (thrombopoietin)
- NFKB1 (nuclear factor kappa B subunit 1)
- MTOR (mechanistic target of rapamycin kinase)
- DRD1 (dopamine receptor D1)
- ATXN2 (ataxin 2)
- ATAD5 (ATPase family AAA domain containing 5)
- TP53 (tumor protein p53)
- CYP2C19 (cytochrome P450 family 2 subfamily C member 19)
- CYP1A2 (cytochrome P450 family 1 subfamily A member 2)
- CYP2D6 (cytochrome P450 family 2 subfamily D member 6 (gene/pseudogene))
- CYP3A4 (cytochrome P450 family 3 subfamily A member 4)

Set: (R,S)-INDATRALINE
Link: https://dgidb.org/results?searchType=drug&searchTerms=(R,S)-INDATRALINE
